GO term: NatC complex
Species: Macaca mulatta
Database: Gene Ontology annotations
Description: A conserved complex that catalyzes the transfer of an acetyl group to the N-terminal residue of a protein acceptor molecule that has a Met-Ile, Met-Leu, Met-Trp, or Met-Phe N-terminus. In Saccharomyces the complex includes Mak3p, Mak10p, and Mak31p.
Identifier: GO:0031417
Synonyms: N-terminal acetyltransferase C complex
Parent terms: is a N-terminal protein acetyltransferase complex
Aspect: cellular component
Evidence codes: IBA biological aspect of ancestor; IEA electronic annotation

Genes annotated directly (3):
- NAA30 (N-alpha-acetyltransferase 30, NatC catalytic subunit): part of, IBA; IEA
- NAA35 (N-alpha-acetyltransferase 35, NatC auxiliary subunit): part of, IEA; IBA
- NAA38 (N-alpha-acetyltransferase 38, NatC auxiliary subunit): part of, IEA
